Organism: Homo sapiens
Source: Harmonizome dataset GO Biological Process Annotations 2023
Set type: biological process
Association: gene-biological process associations from curated gene annotations
Measurement: association by literature curation

Genes (11):
- FLCN (folliculin)
- HDAC4 (histone deacetylase 4)
- NCOR1 (nuclear receptor corepressor 1)
- ACTN3 (actinin alpha 3)
- FBP1 (fructose-bisphosphatase 1)
- NUPR1 (nuclear protein 1, transcriptional regulator)
- TIGAR (TP53 induced glycolysis regulatory phosphatase)
- PPARA (peroxisome proliferator activated receptor alpha)
- CBFA2T3 (CBFA2/RUNX1 partner transcriptional co-repressor 3)
- GIT1 (GIT ArfGAP 1)
- SIRT6 (sirtuin 6)

Set: negative regulation of glycolytic process
Any process that stops, prevents, or reduces the frequency, rate or extent of glycolysis. (Gene Ontology, GO_0045820)
Link: http://amigo.geneontology.org/amigo/term/GO_0045820
